# CSTF3

Organism: Homo sapiens
Source: Harmonizome dataset NURSA Protein-Protein Interactions
Set type: interacting protein
Association: protein-protein associations by co-occurrence of proteins in complexes recovered using IP-MS
Measurement: protein complex by immuno-precipitation followed by mass spectrometry

cleavage stimulation factor, 3' pre-RNA, subunit 3, 77kDa. The protein encoded by this gene is one of three (including CSTF1 and CSTF2) cleavage stimulation factors that combine to form the cleavage stimulation factor complex (CSTF). This complex is involved in the polyadenylation and 3' end cleavage of pre-mRNAs. The encoded protein functions as a homodimer and interacts directly with both CSTF1 and CSTF2 in the CSTF complex. Alternative splicing results in multiple transcript variants encoding different isoforms. [provided by RefSeq, Jul 2008] (NCBI Entrez Gene Database, 1479)

Genes (6):
- CSTF1 (cleavage stimulation factor subunit 1)
- CSTF2T (cleavage stimulation factor subunit 2 tau variant)
- CSTF2 (cleavage stimulation factor subunit 2)
- FECH (ferrochelatase)
- KIF4A (kinesin family member 4A)
- GRHL1 (grainyhead like transcription factor 1)

Link: http://www.ncbi.nlm.nih.gov/gene/1479
